Gene list: PMC7425605-12964 2020 624 MOESM3 ESM.docx-0-AKT1 AKT1
Species: Homo sapiens
Database: Enrichr library Rummagene kinases
Study: PMC7425605
Set type: gene sets mined from supplementary tables of open-access papers
Resource: https://rummagene.com/

Genes (19):
AKT2, AKT3, ATM, BTRC, CACNA1D, CALM1, CALM2, CALM3, CALML4, CALML5, CAPN1, CCNA2, CCNB1, CCND1, CCND2, CCND3, CCNE2, CDK1, CDK2
